GABA catabolic process
Candida parapsilosis CDC317, Gene Ontology annotations

The chemical reactions and pathways resulting in the breakdown of gamma-aminobutyric acid (GABA).

Identifier: GO:0009450
Synonyms: 4-aminobutanoate catabolic process; 4-aminobutanoate catabolism; 4-aminobutyrate catabolic process; 4-aminobutyrate catabolism; GABA catabolism; gamma-aminobutyric acid breakdown
Parent terms: is a amino acid catabolic process; is a non-proteinogenic amino acid catabolic process
Aspect: biological process
Evidence codes: IEA electronic annotation

Genes annotated directly (2):
- UGA11 (Uga11p): acts upstream of or within, IEA
- UGA2 (Uga2p): acts upstream of or within, IEA
